AA-related iModulon
Escherichia coli K-12 MG1655, iModulonDB, dataset precise815

Category: Amino Acid Metabolism
Method: independent component analysis of an RNA expression compendium
Expression variance explained: 0.17%

Member genes:
- mutT (b0099): 8-oxo-dGTP diphosphatase [Replication, recombination and repair]
- ybhC (b0772): outer membrane lipoprotein YhbC [Cell wall/membrane/envelope biogenesis]
- fsaA (b0825): fructose-6-phosphate aldolase 1 [Carbohydrate transport and metabolism]
- ycaR (b0917): UPF0434 family protein YcaR [Function unknown]
- aspC (b0928): aspartate aminotransferase [Amino acid transport and metabolism]
- wrbA (b1004): NAD(P)H:quinone oxidoreductase [Function unknown]
- ndh (b1109): NADH:quinone oxidoreductase II [Energy production and conversion]
- yciU (b1248): DUF440 domain-containing protein YciU [Function unknown]
- ydgH (b1604): DUF1471 domain-containing protein YdgH [Function unknown]
- sodB (b1656): superoxide dismutase (Fe) [Energy production and conversion]
- yeaC (b1777): conserved protein YeaC [Function unknown]
- msrB (b1778): methionine sulfoxide reductase B [Post-translational modification, protein turnover,and chaperones]
- yeaD (b1780): putative aldose 1-epimerase YeaD [Carbohydrate transport and metabolism]
- yodC (b1957): protein YodC [Function unknown]
- mrp (b2113): P-loop NTPase family protein [Cell cycle control, cell division, chromosome partitioning]
- narP (b2193): DNA-binding transcriptional dual regulator NarP [Transcription]
- glk (b2388): glucokinase [Nucleotide transport and metabolism]
- guaB (b2508): inosine 5'-monophosphate dehydrogenase [Nucleotide transport and metabolism]
- kduD (b2842): putative 2-keto-3-deoxy-D-gluconate dehydrogenase [Lipid transport and metabolism]
- gshB (b2947): glutathione synthetase [Nucleotide transport and metabolism]
- yhdH (b3253): acrylyl-CoA reductase [Energy production and conversion]
- yheO (b3346): putative DNA-binding transcriptional regulator YheO [Function unknown]
- pabA (b3360): aminodeoxychorismate synthase subunit 2 [Amino acid transport and metabolism]
- trpS (b3384): tryptophan--tRNA ligase [Translation, ribosomal structure and biogenesis]
- livJ (b3460): branched chain amino acid/phenylalanine ABC transporter periplasmic binding protein [Amino acid transport and metabolism]
- asnA (b3744): asparagine synthetase A [Nucleotide transport and metabolism]
- rbsD (b3748): D-ribose pyranase [Carbohydrate transport and metabolism]
- nsrR (b4178): DNA-binding transcriptional repressor NsrR [Transcription]
- cysQ (b4214): 3'(2'),5'-bisphosphate nucleotidase [Inorganic ion transport and metabolism]
